ganglioside binding
Homo sapiens, Gene Ontology annotations

Binding to a ganglioside, a ceramide oligosaccharide carrying in addition to other sugar residues, one or more sialic acid residues.

Identifier: GO:0035594
Parent terms: is a glycosphingolipid binding; is a ceramide binding
Child terms with annotated genes: ganglioside GM1 binding (3); ganglioside GM2 binding (1); ganglioside GM3 binding (1); ganglioside GT1b binding (3); ganglioside GP1c binding (1)
Aspect: molecular function
Evidence codes: IDA direct assay

Genes annotated directly (1):
- CLIP3 (CAP-Gly domain containing linker protein 3): enables, IDA PMID:20052288

Further genes annotated to more specific terms (4):
- EPDR1 (ependymin related 1)
- MAG (myelin associated glycoprotein)
- PSAP (prosaposin)
- RTN4R (reticulon 4 receptor)
